# PPP3CB

Organism: Homo sapiens
Source: miEAA, NPInter mature

microRNAs (62):
- hsa-miR-197-3p
- hsa-miR-10b-3p
- hsa-miR-514b-3p
- hsa-miR-493-3p
- hsa-miR-3166
- hsa-miR-1911-3p
- hsa-miR-3133
- hsa-miR-223-3p
- hsa-miR-30a-3p
- hsa-miR-3125
- hsa-miR-1284
- hsa-miR-589-3p
- hsa-miR-569
- hsa-miR-4290
- hsa-miR-1277-3p
- hsa-miR-1252-5p
- hsa-miR-1324
- hsa-miR-1976
- hsa-miR-875-3p
- hsa-miR-30d-3p
- hsa-miR-3163
- hsa-miR-29a-3p
- hsa-miR-577
- hsa-miR-96-3p
- hsa-miR-655-3p
- hsa-miR-570-3p
- hsa-miR-2053
- hsa-miR-125b-2-3p
- hsa-miR-376c-3p
- hsa-miR-582-3p
- hsa-miR-495-3p
- hsa-miR-376a-3p
- hsa-miR-4310
- hsa-miR-147a
- hsa-miR-9-3p
- hsa-miR-30b-3p
- hsa-miR-376b-3p
- hsa-miR-600
- hsa-miR-4261
- hsa-miR-3143
- hsa-miR-374a-3p
- hsa-miR-30c-1-3p
- hsa-miR-497-3p
- hsa-miR-1178-3p
- hsa-miR-410-3p
- hsa-miR-543
- hsa-miR-7-2-3p
- hsa-miR-361-3p
- hsa-miR-935
- hsa-miR-1915-3p
- hsa-miR-1271-5p
- hsa-miR-30e-3p
- hsa-miR-140-3p
- hsa-miR-579-3p
- hsa-miR-1912-3p
- hsa-miR-21-3p
- hsa-miR-182-3p
- hsa-miR-153-3p
- hsa-miR-3121-3p
- hsa-miR-514a-3p
- hsa-miR-885-3p
- hsa-miR-944
